# MP_ABNORMAL_HEMATOCRIT

Organism: Mus musculus
Source: MSigDB 2026.2.Mm, Mammalian Phenotype Ontology

greater or less than the average percentage of a volume of a blood sample occupied by red blood cells

Members (424):
1700008O03Rik, 4931422A03Rik, Abca6, Abca8a, Abcg5, Abcg8, Ablim3, Ace, Actr8, Adamts18, Adcy3, Add1, Add2, Adgrf5, Afdn, Agtr1a, Ahsp, Akap10, Ampd2, Anapc7, Angel1, Ank1, Ap4e1, Ap4m1, Apc,
Apoe, Appl1, Appl2, Aprt, Aqp2, Arhgef1, Arid3a, Asb10, Atf4, Atp11c, Atp13a3, Atp2c2, Atp4a, Atp6v0b, Atp8b1, Atpaf1, Avpr2, B4galt1, Baiap2l2, Bbs5, BC049715, Bcl2l12, Bcorl1, Bnip3l, Bpgm,
Bsnd, Btf3, C1ql4, C9orf72, Capza1, Casr, Cby1, Ccbe1, Ccdc66, Cd47, Cd59b, Cdc20b, Cdk12, Cebpa, Cfb, Chd7, Chlsn, Chn1, Ciapin1, Cibar1, Cldn7, Clec10a, Clec1b, Clpp, Clptm1,
Clstn1, Cntnap5a, Cog2, Cog6, Col4a1, Col4a2, Col4a5, Cpe, Crabp2, Csf3, Csnk1g3, Ctsa, Ctsd, Ctss, Cuedc1, Cyb561, Cyp1a1, Cys1, Dbnl, Dcc, Dcdc2b, Dctn5, Ddx17, Deup1, Dhx15,
Dhx38, Dhx40, Dkk3, Dmgdh, Dmtn, Dnm2, Dock10, Dph6, Dpy19l3, Duoxa2, Dusp16, Dynlt4, E2f4, Edn2, Egln1, Ehf, Eipr1, Elk4, Emc6, Emcn, Eme1, Enam, Enox1, Epas1, Epb41,
Epb42, Epor, Ercc2, Ercc5, Erfe, Esd, Exoc6, Ezh1, F9, Fam163a, Fam221a, Fam83g, Fbln1, Fbxo10, Fbxo11, Fbxo36, Fbxo7, Fech, Fes, Fgfrl1, Fgg, Fli1, Foxp3, Fpr3, Frzb,
Gapdh, Gata1, Gba1, Gda, Ggct, Gigyf2, Gimap5, Gm5127, Gmds, Gna11, Gng12, Golga5, Gpalpp1, Gpi1, Gpr183, Gpr22, Gpx7, Gsdma3, Gt(ROSA)26Sor, Gulo, Hcfc1, Heph, Hk1, Hmcn2, Hmgb3,
Hmgxb4, Hmox1, Hprt1, Hsd17b1, Iars2, Ifng, Ikzf1, Il1a, Il2, Il24, Il2ra, Inf2, Inhba, Ireb2, Irgm1, Irgq, Itch, Itgb3, Itgb5, Jak2, Kcnb2, Kcne1, Kcne2, Kcnj1, Kcnn4,
Kctd1, Kit, Kitl, Klf1, Klhl18, Kmt2e, Knstrn, Krt17, Lama4, Lca5l, Lcn2, Lcp1, Ldha, Lepr, Lgmn, Lhx2, Lig1, Lmod3, Lpcat2, Lrfn2, Lrrc4b, Lsm14a, Ly6l, Lyn, Lyplal1,
Macroh2a1, Mapre3, Marchf8, Mb, Mcm3, Mettl16, Mettl5, Miga2, Mir144, Mir146, Mir451a, Mocos, Morc3, Mpl, Mrpl58, Mrps18c, Msn, Mtus1, Muc13, Muc2, Myb, Mybbp1a, Myh1, Myh8, Myl12b,
Myo1e, Mysm1, Naaa, Nckap1l, Ncor1, Ndufv1, Nemp1, Nfat5, Nfe2l1, Nfe2l2, Nherf2, Nipal2, Nmnat3, Nppa, Npr3, Nr3c2, Nsun5, Ntn4, Ogdh, Osm, Osmr, Ovol1, Pacsin2, Paip1, Pbx1,
Pcdhb22, Pdgfb, Pdik1l, Pdpr, Peds1, Pfkm, Pgm3, Phkg2, Pi4ka, Piezo1, Pik3c2a, Pkd1, Pklr, Pknox1, Plaur, Plekhm2, Pm20d1, Ppp1r15b, Prdx1, Prdx2, Prkaa1, Prkab1, Prkag1, Prkg1, Prom2,
Prpf39, Ptch2, Ptgs2, Ptpn2, Pum3, Rab3gap2, Rad1, Rad18, Rasa3, Rbm38, Rd3, Ren1, Rhbdl2, Ric1, Rida, Rnf168, Rnf43, Rpa1, Rreb1, Rrm2b, Runx1, Rxfp2, Septin14, Sgpl1, Sgta,
Sik3, Skida1, Slc11a2, Slc12a1, Slc20a1, Slc28a1, Slc29a3, Slc40a1, Slc48a1, Slc4a1, Slc4a4, Slfn14, Smap1, Smc5, Smg6, Snai2, Snrnp40, Snx27, Snx5, Socs1, Sod2, Sp5, Spi1, Spo11, Spp1,
Spta1, Sptb, Sspn, Stard13, Stau2, Steap3, Stk39, Stxbp1, Svep1, Syn3, Synpo2, Sytl1, Tafa4, Tal1, Tbc1d4, Tenm1, Tent5c, Tfrc, Tg, Tgm2, Thap11, Thra, Tiparp, Tm2d1, Tmcc2,
Tmem248, Tmem256, Tmem72, Tmem97, Tmpo, Tmprss6, Tnfsf18, Tnip1, Tns2, Topors, Tpi1, Tpo, Tppp, Trank1, Trem6l, Trf, Trip13, Trp53, Trpc2, Tspan33, Tspo2, Tstd1, Ttc39c, Ttc7, Txnl1,
Tyw1, U2surp, Ube3a, Ubl7, Ucp1, Vaultrc5, Vhl, Vps13c, Wdfy4, Wdr24, Wdr53, Wdr59, Xpo7, Ydjc, Zc3h12a, Zfand2b, Zfhx4, Zfp28, Zfp36l2, Zfp574, Zfp689, Zfp760, Zfp950, Zswim1

Exact source: MP:0002596
